Organism: Homo sapiens
Source: DisGeNET, all sources
Class: Sign or Symptom

Score 0.3 or more (16):
CACNB4, UROC1, ABCB7, ARCN1, ATP7A, CACNA1A, CP, EGR3, GABRA1, GABRA4, NPC1, SCN8A, SLC2A1, SOX2, CACNA2D2, HCN1

Score 0.1 to 0.3 (52):
- ATXN3 (ataxin 3)
- ACO2 (aconitase 2)
- ABCD1 (ATP binding cassette subfamily D member 1)
- ATP1A3 (ATPase Na+/K+ transporting subunit alpha 3)
- ATP2B3 (ATPase plasma membrane Ca2+ transporting 3)
- DAB1 (DAB adaptor protein 1)
- ATN1 (atrophin 1)
- EEF2 (eukaryotic translation elongation factor 2)
- FGF14 (fibroblast growth factor 14)
- GRID2 (glutamate ionotropic receptor delta type subunit 2)
- HARS1 (histidyl-tRNA synthetase 1)
- ITPR1 (inositol 1,4,5-trisphosphate receptor type 1)
- KCND3 (potassium voltage-gated channel subfamily D member 3)
- MECP2 (methyl-CpG binding protein 2)
- PEX10 (peroxisomal biogenesis factor 10)
- PRNP (prion protein (Kanno blood group))
- ATXN1 (ataxin 1)
- SLC1A3 (solute carrier family 1 member 3)
- SPTBN2 (spectrin beta, non-erythrocytic 2)
- VLDLR (very low density lipoprotein receptor)
- XPA (XPA, DNA damage recognition and repair factor)
- ADGRG1 (adhesion G protein-coupled receptor G1)
- CYP7B1 (cytochrome P450 family 7 subfamily B member 1)
- ATG5 (autophagy related 5)
- KMT2B (lysine methyltransferase 2B)
- STUB1 (STIP1 homology and U-box containing protein 1)
- COG5 (component of oligomeric golgi complex 5)
- SLC9A6 (solute carrier family 9 member A6)
- NOP56 (NOP56 ribonucleoprotein)
- POLR3A (RNA polymerase III subunit A)
- HIBCH (3-hydroxyisobutyryl-CoA hydrolase)
- ATP8A2 (ATPase phospholipid transporting 8A2)
- APTX (aprataxin)
- ANO10 (anoctamin 10)
- MSTO1 (misato mitochondrial distribution and morphology regulator 1)
- DARS2 (aspartyl-tRNA synthetase 2, mitochondrial)
- CWF19L1 (CWF19 like cell cycle control factor 1)
- SLC30A10 (solute carrier family 30 member 10)
- GBA2 (glucosylceramidase beta 2)
- TRAPPC11 (trafficking protein particle complex subunit 11)
- IRF2BPL (interferon regulatory factor 2 binding protein like)
- UBA5 (ubiquitin like modifier activating enzyme 5)
- NKX6-2 (NK6 homeobox 2)
- ATCAY (ATCAY kinesin light chain interacting caytaxin)
- WDR81 (WD repeat domain 81)
- CEP120 (centrosomal protein 120)
- KCTD7 (potassium channel tetramerization domain containing 7)
- POLR3H (RNA polymerase III subunit H)
- VWA3B (von Willebrand factor A domain containing 3B)
- SYT14 (synaptotagmin 14)
- ASPNAT (aspartate N-acetyltransferase)
- NPHP3-ACAD11 (NPHP3-ACAD11 readthrough (NMD candidate))

Disease: Ataxia, Truncal
UMLS: C0427190
